Organism: Rattus norvegicus
Source: miEAA, GO Annotations indirect mature

microRNAs (8):
- rno-miR-138-5p
- rno-miR-140-5p
- rno-miR-19b-3p
- rno-miR-200a-3p
- rno-miR-29b-3p
- rno-miR-34a-5p
- rno-miR-93-5p
- rno-miR-9a-5p

microRNA set: response to fluoride (GO:1902617)
